Organism: Homo sapiens
Source: miEAA, GO Annotations indirect mature

microRNAs (450):
hsa-let-7a-2-3p, hsa-let-7a-5p, hsa-let-7b-5p, hsa-let-7c-3p, hsa-let-7c-5p, hsa-let-7d-5p, hsa-let-7e-5p, hsa-let-7f-5p, hsa-let-7g-3p, hsa-let-7g-5p, hsa-let-7i-5p, hsa-miR-1-3p, hsa-miR-100-3p, hsa-miR-100-5p, hsa-miR-101-3p, hsa-miR-103a-3p, hsa-miR-103b, hsa-miR-106a-5p, hsa-miR-106b-5p, hsa-miR-107, hsa-miR-10a-5p, hsa-miR-1206, hsa-miR-1227-3p, hsa-miR-1234-3p, hsa-miR-1237-5p,
hsa-miR-124-3p, hsa-miR-1247-3p, hsa-miR-1252-3p, hsa-miR-1252-5p, hsa-miR-125a-3p, hsa-miR-1266-5p, hsa-miR-1273h-5p, hsa-miR-1277-5p, hsa-miR-128-3p, hsa-miR-1287-5p, hsa-miR-1288-5p, hsa-miR-129-5p, hsa-miR-1292-3p, hsa-miR-1296-3p, hsa-miR-1299, hsa-miR-1304-3p, hsa-miR-1305, hsa-miR-1307-3p, hsa-miR-130a-5p, hsa-miR-130b-3p, hsa-miR-132-3p, hsa-miR-1343-5p, hsa-miR-136-5p, hsa-miR-138-1-3p, hsa-miR-138-5p,
hsa-miR-141-3p, hsa-miR-141-5p, hsa-miR-142-3p, hsa-miR-143-5p, hsa-miR-148a-3p, hsa-miR-148b-3p, hsa-miR-149-3p, hsa-miR-149-5p, hsa-miR-150-5p, hsa-miR-153-5p, hsa-miR-155-5p, hsa-miR-15a-5p, hsa-miR-15b-5p, hsa-miR-16-1-3p, hsa-miR-16-5p, hsa-miR-17-5p, hsa-miR-181a-5p, hsa-miR-1827, hsa-miR-183-5p, hsa-miR-186-3p, hsa-miR-186-5p, hsa-miR-188-3p, hsa-miR-18a-3p, hsa-miR-18a-5p, hsa-miR-18b-5p,
hsa-miR-1908-5p, hsa-miR-1910-3p, hsa-miR-195-5p, hsa-miR-197-3p, hsa-miR-1976, hsa-miR-199a-3p, hsa-miR-199b-3p, hsa-miR-200a-3p, hsa-miR-203a-3p, hsa-miR-205-5p, hsa-miR-208a-5p, hsa-miR-208b-5p, hsa-miR-20a-5p, hsa-miR-20b-5p, hsa-miR-21-5p, hsa-miR-211-3p, hsa-miR-212-3p, hsa-miR-212-5p, hsa-miR-214-3p, hsa-miR-218-5p, hsa-miR-219b-5p, hsa-miR-222-3p, hsa-miR-222-5p, hsa-miR-224-5p, hsa-miR-2276-5p,
hsa-miR-2278, hsa-miR-2392, hsa-miR-23a-3p, hsa-miR-23b-3p, hsa-miR-23c, hsa-miR-2467-3p, hsa-miR-25-3p, hsa-miR-26b-5p, hsa-miR-27a-3p, hsa-miR-27b-3p, hsa-miR-296-5p, hsa-miR-29b-1-5p, hsa-miR-29c-3p, hsa-miR-302a-3p, hsa-miR-302a-5p, hsa-miR-302b-3p, hsa-miR-302c-3p, hsa-miR-302d-3p, hsa-miR-302e, hsa-miR-3064-3p, hsa-miR-3065-3p, hsa-miR-30a-3p, hsa-miR-30a-5p, hsa-miR-30b-3p, hsa-miR-30b-5p,
hsa-miR-30c-1-3p, hsa-miR-30c-2-3p, hsa-miR-30c-5p, hsa-miR-30d-3p, hsa-miR-30d-5p, hsa-miR-30e-3p, hsa-miR-30e-5p, hsa-miR-31-5p, hsa-miR-3120-3p, hsa-miR-3122, hsa-miR-3126-5p, hsa-miR-3129-5p, hsa-miR-3130-3p, hsa-miR-3134, hsa-miR-3135b, hsa-miR-3138, hsa-miR-3140-3p, hsa-miR-3145-3p, hsa-miR-3149, hsa-miR-3150b-3p, hsa-miR-3152-3p, hsa-miR-3169, hsa-miR-3180, hsa-miR-3180-3p, hsa-miR-3196,
hsa-miR-3198, hsa-miR-32-5p, hsa-miR-320a-3p, hsa-miR-320b, hsa-miR-320c, hsa-miR-320d, hsa-miR-323b-5p, hsa-miR-324-3p, hsa-miR-324-5p, hsa-miR-329-3p, hsa-miR-329-5p, hsa-miR-331-3p, hsa-miR-335-3p, hsa-miR-335-5p, hsa-miR-33a-3p, hsa-miR-3613-3p, hsa-miR-3614-3p, hsa-miR-3619-5p, hsa-miR-362-3p, hsa-miR-3622b-5p, hsa-miR-363-3p, hsa-miR-3658, hsa-miR-3664-3p, hsa-miR-3665, hsa-miR-367-3p,
hsa-miR-3689a-3p, hsa-miR-3689b-3p, hsa-miR-3689c, hsa-miR-3691-3p, hsa-miR-3714, hsa-miR-372-3p, hsa-miR-373-3p, hsa-miR-376a-3p, hsa-miR-376b-3p, hsa-miR-377-5p, hsa-miR-379-3p, hsa-miR-380-3p, hsa-miR-3907, hsa-miR-3913-5p, hsa-miR-3914, hsa-miR-3919, hsa-miR-3922-5p, hsa-miR-3924, hsa-miR-3927-3p, hsa-miR-3928-3p, hsa-miR-3929, hsa-miR-3937, hsa-miR-3941, hsa-miR-3942-3p, hsa-miR-3960,
hsa-miR-3978, hsa-miR-409-3p, hsa-miR-409-5p, hsa-miR-410-5p, hsa-miR-411-3p, hsa-miR-424-5p, hsa-miR-425-3p, hsa-miR-425-5p, hsa-miR-4270, hsa-miR-4274, hsa-miR-4279, hsa-miR-4280, hsa-miR-4284, hsa-miR-4309, hsa-miR-431-5p, hsa-miR-4310, hsa-miR-432-3p, hsa-miR-432-5p, hsa-miR-4328, hsa-miR-4424, hsa-miR-4433a-3p, hsa-miR-4441, hsa-miR-4447, hsa-miR-4458, hsa-miR-4469,
hsa-miR-4472, hsa-miR-4477b, hsa-miR-4478, hsa-miR-4488, hsa-miR-4495, hsa-miR-4500, hsa-miR-450a-1-3p, hsa-miR-4511, hsa-miR-4513, hsa-miR-4514, hsa-miR-4518, hsa-miR-4519, hsa-miR-4520-3p, hsa-miR-4524a-5p, hsa-miR-4524b-3p, hsa-miR-4524b-5p, hsa-miR-4530, hsa-miR-4533, hsa-miR-4534, hsa-miR-4540, hsa-miR-455-3p, hsa-miR-4638-5p, hsa-miR-4642, hsa-miR-4649-3p, hsa-miR-4653-3p,
hsa-miR-466, hsa-miR-4662a-5p, hsa-miR-4668-3p, hsa-miR-4672, hsa-miR-4692, hsa-miR-4697-5p, hsa-miR-4706, hsa-miR-4707-3p, hsa-miR-4713-5p, hsa-miR-4716-5p, hsa-miR-4719, hsa-miR-4722-3p, hsa-miR-4728-5p, hsa-miR-4729, hsa-miR-4731-5p, hsa-miR-4735-3p, hsa-miR-4740-5p, hsa-miR-4749-5p, hsa-miR-4753-5p, hsa-miR-4756-3p, hsa-miR-4761-5p, hsa-miR-4768-3p, hsa-miR-4772-3p, hsa-miR-4775, hsa-miR-4782-5p,
hsa-miR-4784, hsa-miR-4793-3p, hsa-miR-4793-5p, hsa-miR-4795-5p, hsa-miR-484, hsa-miR-485-5p, hsa-miR-489-3p, hsa-miR-490-3p, hsa-miR-493-3p, hsa-miR-493-5p, hsa-miR-494-5p, hsa-miR-497-5p, hsa-miR-5001-3p, hsa-miR-500a-5p, hsa-miR-501-5p, hsa-miR-503-5p, hsa-miR-5089-5p, hsa-miR-512-3p, hsa-miR-513a-5p, hsa-miR-513b-5p, hsa-miR-513c-5p, hsa-miR-516b-5p, hsa-miR-5196-3p, hsa-miR-519d-3p, hsa-miR-520a-3p,
hsa-miR-520b-3p, hsa-miR-520c-3p, hsa-miR-520d-3p, hsa-miR-520e-3p, hsa-miR-520g-3p, hsa-miR-520h, hsa-miR-526b-3p, hsa-miR-532-3p, hsa-miR-548an, hsa-miR-548av-3p, hsa-miR-548b-3p, hsa-miR-548c-3p, hsa-miR-548g-3p, hsa-miR-5571-5p, hsa-miR-5579-3p, hsa-miR-5587-3p, hsa-miR-5587-5p, hsa-miR-5589-3p, hsa-miR-5589-5p, hsa-miR-568, hsa-miR-5692a, hsa-miR-5693, hsa-miR-5698, hsa-miR-570-3p, hsa-miR-5706,
hsa-miR-576-3p, hsa-miR-582-5p, hsa-miR-583, hsa-miR-589-3p, hsa-miR-590-3p, hsa-miR-603, hsa-miR-6073, hsa-miR-6090, hsa-miR-6125, hsa-miR-6128, hsa-miR-615-3p, hsa-miR-619-5p, hsa-miR-625-5p, hsa-miR-629-3p, hsa-miR-633, hsa-miR-642a-5p, hsa-miR-646, hsa-miR-6499-3p, hsa-miR-6501-3p, hsa-miR-6506-5p, hsa-miR-6511a-5p, hsa-miR-6513-5p, hsa-miR-6516-5p, hsa-miR-653-5p, hsa-miR-656-3p,
hsa-miR-663a, hsa-miR-665, hsa-miR-6715b-3p, hsa-miR-6727-3p, hsa-miR-6735-3p, hsa-miR-6741-3p, hsa-miR-6747-3p, hsa-miR-6749-3p, hsa-miR-6754-5p, hsa-miR-6755-5p, hsa-miR-6758-5p, hsa-miR-676-5p, hsa-miR-6767-3p, hsa-miR-6771-5p, hsa-miR-6772-5p, hsa-miR-6777-5p, hsa-miR-6778-3p, hsa-miR-6779-5p, hsa-miR-6780a-5p, hsa-miR-6785-5p, hsa-miR-6786-3p, hsa-miR-6787-5p, hsa-miR-6788-5p, hsa-miR-6791-3p, hsa-miR-6792-5p,
hsa-miR-6798-5p, hsa-miR-6799-5p, hsa-miR-6801-5p, hsa-miR-6804-5p, hsa-miR-6807-5p, hsa-miR-6808-5p, hsa-miR-6816-3p, hsa-miR-6816-5p, hsa-miR-6819-3p, hsa-miR-6829-3p, hsa-miR-6831-5p, hsa-miR-6836-3p, hsa-miR-6838-3p, hsa-miR-6838-5p, hsa-miR-6846-5p, hsa-miR-6847-3p, hsa-miR-6848-5p, hsa-miR-6853-3p, hsa-miR-6855-3p, hsa-miR-6856-5p, hsa-miR-6867-3p, hsa-miR-6873-5p, hsa-miR-6875-5p, hsa-miR-6877-3p, hsa-miR-6878-3p,
hsa-miR-6881-3p, hsa-miR-6883-5p, hsa-miR-6884-5p, hsa-miR-6885-3p, hsa-miR-6889-5p, hsa-miR-6890-3p, hsa-miR-6892-3p, hsa-miR-6893-5p, hsa-miR-7-5p, hsa-miR-7106-5p, hsa-miR-7107-5p, hsa-miR-7151-3p, hsa-miR-7152-3p, hsa-miR-7157-5p, hsa-miR-7160-5p, hsa-miR-744-5p, hsa-miR-759, hsa-miR-761, hsa-miR-766-5p, hsa-miR-767-5p, hsa-miR-8064, hsa-miR-8072, hsa-miR-8074, hsa-miR-8080, hsa-miR-8082,
hsa-miR-8087, hsa-miR-8485, hsa-miR-874-5p, hsa-miR-875-3p, hsa-miR-877-3p, hsa-miR-887-5p, hsa-miR-888-3p, hsa-miR-889-3p, hsa-miR-891a-3p, hsa-miR-891a-5p, hsa-miR-892c-5p, hsa-miR-9-3p, hsa-miR-9-5p, hsa-miR-922, hsa-miR-92a-3p, hsa-miR-92b-3p, hsa-miR-92b-5p, hsa-miR-93-5p, hsa-miR-935, hsa-miR-939-5p, hsa-miR-940, hsa-miR-942-5p, hsa-miR-9500, hsa-miR-98-5p, hsa-miR-99a-5p

microRNA set: heterotrimeric G-protein complex (GO:0005834)
